# mmu-miR-466h-3p

Organism: Mus musculus
Source: Enrichr library TargetScan microRNA 2017
Set type: predicted targets of a microRNA
Resource: http://www.targetscan.org/

Genes (294):
Fat3, Iah1, Camk2d, Hmgb3, Sec22c, Ubqln4, Nlk, Cacnb2, Plekha6, Smg6, Arl4c, Ccdc186, Homer2, Cdc14a, Tinag, Tmem63c, Slc5a3, Adra1b, Dach1, Rassf8, Aagab, Cyp51, Rela, Brwd1, Sepsecs,
Ccnd2, Cnksr2, Rsl24d1, Gal3st4, Slc39a6, Creg1, Oat, Xkr6, Ppfia1, Rreb1, Olfm1, Six4, Cab39, Tnrc6c, Ankib1, Enam, Extl3, Gli2, Tmem19, Jak2, Taf5l, Srprb, Cert1, FOXD4L1, Zfp516,
Akap11, Plcl1, Sesn1, FOXD4L6, Cux1, Cebpb, Acap2, Nacc1, Stx6, Pex26, Usp13, Bcl11b, Fam53c, Plekha7, Lrch1, Spin1, FOXD4L3, Ush1g, Agap1, Usp31, Klf5, Chd6, Anapc16, Wdr33, Rnf157,
Fgf13, Kcnc4, Tia1, Otx1, Camsap1, Pet117, Wdr77, Mier1, Igfbp5, Edar, Maml3, Bag2, Foxd4, Epha5, Slc41a2, Mtmr10, Agpat4, Eif1ax, Them4, Clint1, Lpgat1, Peg3, Pip4k2a, Pacrgl, Mtmr9,
Cdkl2, Steap3, Crkl, Nr4a1, Gdi1, Tmod2, Cdk6, Pgp, Prepl, Zfp146, Rbm17, Mynn, Hspg2, Polr1a, Rnf152, Ksr1, Fam222b, Rad9b, Pot1a, Mcm9, Ccdc6, Dnajc5, Slc7a2, Slc2a13, Rapgef3,
Cd1d1, Pde4d, Rab11b, Dcp2, Cep68, Adra2a, Marchf9, Reep1, Dnah5, Gipc2, Picalm, Alx4, Atf1, Fam168b, Sema6b, Cfap97, Pald1, Ptpn11, Rnf144a, Galnt1, Rprd1b, Nfe2l1, Smarcd2, Ncoa4, Kdm7a,
ZNF438, Foxo3, Mfap3l, C2ORF71, Dync1i1, Kbtbd12, Kremen1, Bhlhe40, Snx24, Gas2l1, Ppp6c, Tent5a, Synj2, Rab3ip, Rasgrp3, Lemd3, Rictor, Slc17a4, Ngfr, Slc25a26, Vangl1, Tlr7, Lsamp, FOXD4L4, Lrrfip2,
Brinp2, Ptx3, Asph, Vps13c, Adamts14, Cand1, Mob2, Rufy3, Gse1, Efr3b, Setd1b, Dolpp1, Abca3, Wnt16, Cyrib, Foxk1, Ablim1, Asgr1, Flrt2, Tmcc3, Pax6, Rybp, Wipf2, Slc12a6, Ccdc71l,
Dctd, Itprip, Pm20d2, Mospd1, Csmd1, Glra2, Tmem201, Rab11fip4, Zeb1, Jmjd6, C5ORF22, Zfp106, Piga, Bend3, ZNF236, Bcat1, Samd13, Cmip, Gxylt1, Pdk3, Pax9, Smad4, Zfhx3, Igsf3, Fosb,
Vgll4, Prss23, Tdg, Tet3, Neurod1, Mkln1, Mafg, 4933427D14Rik, Ppm1e, Fgfr3, Fbxo45, Trpc5, Hlf, Pnma8b, Fhip2a, Rere, Sema4f, N4bp2l1, Map3k2, Fkbp5, Cldn23, Lpar1, Zmat3, Dennd1b, Higd1a,
Mlxipl, Traf1, Stx16, Zhx2, Phf21a, Pdhx, Mapkap1, Krr1, Cacna1c, Onecut2, Nampt, Klhl3, Slc39a11, Marchf3, Prpf3, Itpr2, Dusp14, Abca5, Glce, Mef2a, Kcnn3, Gtf2i, Spock2, Myo16, Gdap2,
Spcs3, Pdk4, Rnpc3, Rnf14, Otud3, Epha3, Atp2b2, Mapre2, Ier2, Tmem9b, Trib2, Atf6b, Thrb, Ralb, Gpatch2, Ttc33, Smad7, Plag1, Rcc2
